Transcription factor: HNF1A (HNF1 homeobox A)
Organism: Homo sapiens
Source: ChEA3, GTEx co-expression library
Content: the 300 genes whose expression follows the factor's most closely across GTEx samples

Co-expressed genes (300):
PBLD, HNF4A, A1CF, TTC38, DNAJC22, HPN, AKR7L, KHK, ABCC6, TMEM82, SEPHS2, SLC37A4, NR1I2, LINC00543, RAB17, MOGAT2, PLA2G12B, SLC17A4, SLC28A1, PRAP1, F11, HSD17B2, EXOC3L4, ABCC6P2, CYP4F2,
SGK2, NR1H4, TM4SF4, GLYCTK, NAT2, PCK2, PXMP2, XYLB, DECR2, ABCC6P1, ASL, SARDH, FUOM, ACSM2B, ACSM2A, SMLR1, HMGCL, TMEM176A, APOC3, GJB1, SEC16B, EHHADH, SCP2, PAH, PROC,
HPD, FBP1, ACY1, SLC25A10, TMEM176B, FOXA3, ACY3, MAT1A, ACAA1, HGD, GOLT1A, SERPINF2, HNF4A-AS1, AGXT, KLC4, PIPOX, ABCG8, MPST, APOM, CYP2C9, NAGS, SLC2A2, GLYATL1, HAAO, SLC22A7,
F7, HNF1A-AS1, EPHX2, GCKR, AFMID, ABCG5, ALDOB, SLC27A5, GCGR, F12, KNG1, SLC25A13, SLC38A3, GBA3, SERPINA4, TFR2, NR1I3, ASGR1, TMEM220, CYP4A11, APOC2, CYP8B1, APOA2, APOB, ALDH8A1,
KLKB1, ANKS4B, ADH6, ABCC2, UGT2B15, HMGCS2, ITIH1, CYP2D6, EVA1A, HAO2, SEMA4G, UPB1, GLOD5, APOC4, MST1, SLC22A1, DBH-AS1, CHDH, FTCD, PLGLA, SLC25A47, HABP2, DPYS, A1BG, C3P1,
CYP3A5, DMGDH, IGSF23, PGCKA1, CPS1, NR0B2, ANGPTL3, HGFAC, SLC35D1, ACMSD, PKLR, TST, ANG, HISLA, LINC02027, C8G, SLC22A9, F9, SLC22A25, AFM, SEPSECS, KDM8, GLTPD2, MASP2, LBX2-AS1,
TTR, OTC, CYP4A22, ASGR2, VTN, SERPIND1, TMPRSS6, DMRTA1, RDH16, TMEM220-AS1, HAO1, CYB5A, CFHR2, CYP2C18, APOA5, LINC01558, AHSG, GLYAT, C5, CLDN14, IGFALS, AMBP, FAM99B, GRTP1, MIA2,
LBX2, F2, SERPINC1, SULT1A2, PON1, C8A, SLC38A4, NPC1L1, TTC36, BAAT, CYP2E1, DDT, SLC26A1, ITIH4, MTARC2, APCS, DHTKD1, LINC02362, PROZ, APOH, SHMT1, UROC1, CA5A, APOA1, DCXR,
PLG, DDTL, SLC30A10, CYP2D7, HRG, NEU4, SERPINA6, ACOT12, LINC02499, CYP4F3, LIPC, STEAP3, TM4SF5, C8B, FOXA2, GBP7, PRODH2, CYP4F11, TDO2, CPN2, FMO3, SLC39A5, CPB2, SLC41A2, AGXT2,
AKR1C4, CYP2C8, SAA4, PON3, LPAL2, UGT2B7, BHMT2, F13B, MGAT4B, MBL2, ACSM5, ITIH2, RIDA, NR2F6, ORM2, LINC02428, ATF5, SLC17A9, GPT, SLC27A2, APOC1, RTP3, C4BPB, SPRYD4, GYS2,
BPHL, LINC01831, DEPDC7, ECHS1, KMO, CACFD1, ACADSB, DCAF11, MOGAT3, TTPA, HSD17B6, SLC10A1, BKGD, LINC01018, ADH4, PGLYRP2, AZGP1P1, LEAP2, PALM3, HPX, EFNA2, MLXIPL, STARD10, CYP2A6, ADH1C,
GCHFR, GRB14, BHMT, SPP2, ACOX2, CLDN2, NADK2, AGMO, RNF128, G6PC1, SLC13A5, SLCO1B3, LINC00261, AKR1D1, MTTP, ENTPD5, ASS1, ACP2, COLEC10, SLC17A2, ADH1A, ALB, PTGR1, CFHR3, ACTR3C
